Organism: Rattus norvegicus
Source: miEAA, GO Annotations indirect mature

microRNAs (1):
rno-miR-124-3p

microRNA set: regulation of ERK5 cascade (GO:0070376)
